Gene list: GOBP_POSITIVE_REGULATION_OF_PLATELET_DERIVED_GROWTH_FACTOR_RECEPTOR_SIGNALING_PATHWAY
Species: Homo sapiens
Database: MSigDB 2026.2.Hs, GO biological process
Description: positive regulation of platelet-derived growth factor receptor signaling pathway
Exact source: GO:0010641

Members (7):
HIP1R, MIR296, IL1B, HIP1, IL1R1, F3, F7
